Organism: Bos taurus
Source: Gene Ontology annotations
Aspect: biological process
Evidence codes: IBA biological aspect of ancestor; IEA electronic annotation

Genes annotated directly (1):
- LCT (lactase): involved in, IBA; IEA

GO term: lactose catabolic process
The chemical reactions and pathways resulting in the breakdown of lactose, the disaccharide galactopyranosyl-glucose.
Identifier: GO:0005990
Synonyms: lactose breakdown; lactose catabolism; lactose degradation
Parent terms: is a lactose metabolic process; is a disaccharide catabolic process
